Denys-Drash syndrome
Danio rerio, Alliance of Genome Resources disease annotations

A syndrome that is characterized by the association of diffuse mesangial sclerosis (DMS), male pseudohermaphroditism with a 46,XY karyotype, and nephroblastoma that derives from an abnormality in the WT1 gene (Wilms' tumor suppressor gene).

Identifier: DOID:3764
Synonyms: DDS; Drash syndrome; nephropathy, Wilms tumor, and genital anomalies; pseudohermaphroditism, nephron disorder and Wilms' tumor; Wilms tumor and pseudohermaphroditism; Wilms tumor and pseudo- or true hermaphroditism
Parent terms: is a autosomal dominant disease; is a nephroblastoma; is a syndrome; is a 46, XY Disorders of Sex Development
Evidence codes: IEA electronic annotation

Associated genes (2):
- wt1a (WT1 transcription factor a): implicated via orthology, IEA based on WT1 (Hsa), Wt1 (Mmu)
- wt1b (WT1 transcription factor b): implicated via orthology, IEA based on WT1 (Hsa), Wt1 (Mmu)
